positive regulation of organic acid transport (GO:0032892)
Rattus norvegicus, miEAA, GO Annotations indirect mature

microRNAs (1):
- rno-miR-151-5p
